Organism: Xenopus laevis
Source: Gene Ontology annotations
Aspect: biological process
Evidence codes: ISS sequence or structural similarity

Genes annotated directly (1):
- xiap.L (X-linked inhibitor of apoptosis L homeolog): acts upstream of or within, ISS

GO term: positive regulation of protein linear polyubiquitination
Any process that activates or increases the frequency, rate or extent of protein linear polyubiquitination.
Identifier: GO:1902530
Synonyms: up regulation of protein linear polyubiquitination; up-regulation of protein linear polyubiquitination; upregulation of protein linear polyubiquitination
Parent terms: is a regulation of protein linear polyubiquitination; is a positive regulation of protein polyubiquitination
Regulates: positively regulates protein linear polyubiquitination
